Organism: Candida albicans SC5314
Source: Gene Ontology annotations
Aspect: biological process
Evidence codes: IBA biological aspect of ancestor

Genes annotated directly (2):
- CAALFM_C500810CA (uncharacterized protein): involved in, IBA
- CCP1 (cytochrome-c peroxidase): involved in, IBA

Further genes annotated to more specific terms (22):
- TRR1 (thioredoxin-disulfide reductase)
- RTG1 (Rtg1p)
- TSA1B (Tsa1bp)
- SOD4 (Sod4p)
- HAT1 (histone acetyltransferase catalytic subunit)
- TTR1 (dithiol glutaredoxin)
- CHK1 (Chk1p)
- GLR1 (glutathione-disulfide reductase)
- CAP1 (DNA-binding transcription factor)
- SOD6 (Sod6p)
- SOD5 (Sod5p)
- GPX31
- CAT1 (catalase A)
- SOD1 (superoxide dismutase)
- CCS1 (copper chaperone)
- HAT2 (Hat2p)
- RTG3 (Rtg3p)
- ARF1 (Arf1p)
- TRX1 (thioredoxin)
- TSA1 (thioredoxin peroxidase)
- MKC1 (mitogen-activated serine/threonine-protein kinase)
- SOD3 (Sod3p)

GO term: response to reactive oxygen species
Any process that results in a change in state or activity of a cell or an organism (in terms of movement, secretion, enzyme production, gene expression, etc.) as a result of a reactive oxygen species stimulus. Reactive oxygen species include singlet oxygen, superoxide, and oxygen free radicals.
Identifier: GO:0000302
Synonyms: response to active oxygen species; response to AOS; response to reactive oxidative species; response to reactive oxygen intermediate; response to ROI; response to ROS
Parent terms: is a response to oxidative stress; is a response to oxygen-containing compound
Child terms with annotated genes: response to oxygen radical (8); cellular response to reactive oxygen species (23); response to hydrogen peroxide (5)
